Organism: Mus musculus
Source: Mouse Genome Informatics, Mammalian Phenotype annotations of single-gene genotypes

Genes whose perturbation gives this phenotype (36):
- Slfn14 (schlafen 14): Slfn14<em1Nvm>/Slfn14<+> PMID:33496736
- Spi1 (Spi-1 proto-oncogene): Spi1<tm1.3Dgt>/Spi1<tm1.3Dgt> PMID:15146183
- Rpl5 (ribosomal protein L5): Rpl5<Skax23-Jus>/Rpl5<+> PMID:34464976
- Zc3h12a (zinc finger CCCH type containing 12A): Zc3h12a<tm1Aki>/Zc3h12a<tm1Aki> PMID:19322177
- Ago2 (argonaute RISC catalytic subunit 2): Ago2<tm3.1Ghan>/Ago2<tm3.1Ghan> PMID:20424607
- Fli1 (Fli1 proto-oncogene, ETS transcription factor): Fli1<tm1Dkw>/Fli1<tm1Dkw> PMID:11503960
- Irf2bp2 (interferon regulatory factor 2 binding protein 2): Irf2bp2<Gt(IST11591C1)Tigm>/Irf2bp2<Gt(IST11591C1)Tigm> PMID:26593974
- Kmt2a (lysine (K)-specific methyltransferase 2A): Kmt2a<tm1Clgr>/Kmt2a<+> PMID:16981007
- Gt(ROSA)26Sor (gene trap ROSA 26, Philippe Soriano): Gt(ROSA)26Sor<tm2(H1/tetO-RNAi:Kdm1a)Arte>/Gt(ROSA)26Sor<+> PMID:22699452
- Epor (erythropoietin receptor): Epor<tm1.4Jtp>/Epor<tm1.4Jtp> PMID:11158582
- Mcm3 (minichromosome maintenance complex component 3): Mcm3<tm1.1Geno>/Mcm3<tm1.1Geno> PMID:26456157
- Slc7a1 (solute carrier family 7 (cationic amino acid transporter, y+ system), member 1): Slc7a1<tm1Rbmn>/Slc7a1<tm1Rbmn> PMID:9106662
- Col10a1 (collagen, type X, alpha 1): Col10a1<tm1Bhr>/Col10a1<tm1Bhr> PMID:10811836
- Mirc12: Mirc12<tm1.1Doca>/Mirc12<tm1.1Doca> PMID:21791432
- Gata1 (GATA binding protein 1): Gata1<tm1Mym>/Gata1<+> PMID:9657742
- Cxcl12 (C-X-C motif chemokine ligand 12): Cxcl12<tm3.1(HBEGF/EGFP)Tng>/Cxcl12<+> PMID:20850355
- Lig4 (ligase IV, DNA, ATP-dependent): Lig4<tiny>/Lig4<tiny> PMID:17554302
- Dido1 (death inducer-obliterator 1): Dido1<tm1Cmar>/Dido1<tm1Cmar> PMID:16127461
- Kit (Kit proto-oncogene receptor tyrosine kinase): Kit<tm2Ber>/Kit<tm3.1Bsm> PMID:19100679; Kit<tm3.1Bsm>/Kit<tm3.1Bsm> PMID:19100679
- Blm (Bloom syndrome, RecQ like helicase): Blm<tm1Ches>/Blm<tm1Ches> PMID:9808625
- Npm1 (nucleophosmin 1): Npm1<tm1Ppp>/Npm1<+> PMID:16007073
- Ing5 (inhibitor of growth family, member 5): Ing5<tm1.1Avo>/Ing5<tm1.1Avo> PMID:37275850; Ing5<tm1.1Avo>/Ing5<+> PMID:37275850
- Ifng (interferon gamma): Ifng<tm1.1Hayg>/Ifng<tm1.1Hayg> PMID:25342713
- Il2rg (interleukin 2 receptor, gamma chain): Il2rg<tm1Sug>/Y PMID:8562967
- E2f4 (E2F transcription factor 4): E2f4<tm1Lees>/E2f4<tm1Lees> PMID:10983976
- Exoc6 (exocyst complex component 6): Exoc6<hbd>/Exoc6<hbd> PMID:4596202
- Gja1 (gap junction protein, alpha 1): Gja1<M1Jrt>/Gja1<+> PMID:16155213
- Smap1 (small ArfGAP 1): Smap1<tm1.1Sata>/Smap1<tm1.1Sata> PMID:23434593
- Fbxo7 (F-box protein 7): Fbxo7<tm1a(EUCOMM)Hmgu>/Fbxo7<tm1a(EUCOMM)Hmgu> PMID:21652635
- Slc4a1 (solute carrier family 4 (anion exchanger), member 1): Slc4a1<tm1Llp>/Slc4a1<tm1Llp> PMID:12669066
- B4galt1 (UDP-Gal:betaGlcNAc beta 1,4- galactosyltransferase, polypeptide 1): B4galt1<tm1Yiw>/B4galt1<tm1Yiw> PMID:12714507
- Lyn (Lyn proto-oncogene, Src family tyrosine kinase): Lyn<tm1Sor>/Lyn<tm1Sor> PMID:19100679
- Relb (Relb proto-oncogene, NFKB subunit): Relb<tm1Brv>/Relb<tm1Brv> PMID:7834753
- Dnm2 (dynamin 2): Dnm2<Rbc12>/Dnm2<+> PMID:28466468
- Prdx2 (peroxiredoxin 2): Prdx2<tm1Yu>/Prdx2<tm1Yu> PMID:12586629
- Plcg1 (phospholipase C, gamma 1): Plcg1<tm2Gcrp>/Plcg1<tm2Gcrp> PMID:11744703

Further genes annotated to more specific terms (38):
- Ank1 (ankyrin 1, erythroid)
- Bnip3l (BCL2/adenovirus E1B interacting protein 3-like)
- Bpgm (2,3-bisphosphoglycerate mutase)
- Brd1 (bromodomain containing 1)
- Cbfb (core binding factor beta)
- Cd59b (CD59b antigen)
- Chrna7 (cholinergic receptor, nicotinic, alpha polypeptide 7)
- Chrnb2 (cholinergic receptor nicotinic beta 2 subunit)
- Cpox (coproporphyrinogen oxidase)
- Dcc (DCC netrin 1 receptor)
- Diaph3 (diaphanous related formin 3)
- Fancd2 (Fanconi anemia, complementation group D2)
- Fgfrl1 (fibroblast growth factor receptor-like 1)
- Hemgn (hemogen)
- Ikzf1 (IKAROS family zinc finger 1)
- Klf1 (Kruppel-like transcription factor 1 (erythroid))
- Lcn2 (lipocalin 2)
- Pcbp2 (poly(rC) binding protein 2)
- Pdgfb (platelet derived growth factor subunit B)
- Picalm (phosphatidylinositol binding clathrin assembly protein)
- Pklr (pyruvate kinase liver and red blood cell)
- Plek2 (pleckstrin 2)
- Polg (polymerase (DNA directed), gamma)
- Prkab1 (protein kinase, AMP-activated, beta 1 non-catalytic subunit)
- Rasa3 (RAS p21 protein activator 3)
- Rnh1 (ribonuclease/angiogenin inhibitor 1)
- Rplp1 (ribosomal protein lateral stalk subunit P1)
- Rps12 (ribosomal protein S12)
- Samd9l (sterile alpha motif domain containing 9-like)
- Slc48a1 (solute carrier family 48 (heme transporter), member 1)
- Spta1 (spectrin alpha, erythrocytic 1)
- Tdp2 (tyrosyl-DNA phosphodiesterase 2)
- Tmod3 (tropomodulin 3)
- Trpc2 (transient receptor potential cation channel, subfamily C, member 2)
- Tsc22d3 (TSC22 domain family, member 3)
- Tspo2 (translocator protein 2)
- Ttc7 (tetratricopeptide repeat domain 7)
- Unc93b1 (unc-93 homolog B1, TLR signaling regulator)

Phenotype: abnormal proerythroblast morphology
any structural anomaly of the immature, nucleated erythrocyte precursors that give rise to reticulocytes and are derived from erythroid progenitor cells
Identifier: MP:0002416
Synonyms: abnormal proerythroblast morphology/development; proerythroblast abnormalities
Parent terms: is a abnormal bone marrow cell morphology/development; is a abnormal erythroid lineage cell morphology
Child terms with annotated genes: abnormal erythroblast morphology (45)
